ZFP64 (ZFP64 zinc finger protein)
Homo sapiens, ChEA3 tissue library, colon

Content: genes co-expressed with the factor in samples of this tissue

Co-expressed genes (300):
FSAF1 ABCC11 RP11-77K12.1 RP11-849H4.2 DR1 CCDC159 ZNF226 TSLIG1 TMEM143 MANSC1 TRIP4 OTUB1 SLC29A3 EMC4 BOLA3 PIN1 PEX14 GTF2E1 SFXN5 BBS1 PCTP ZNF576 NDUFA7 GSS GALT
CAAP1 SLC25A53 TBC1D31 C12orf43 NDUFC2-KCTD14 ATAT1 C1orf210 ZNF687 SPA17 DTNBP1 POLR2I COPS5 OXNAD1 MARCHF3 ECD PEDS1 RP11-561C5.4 PRSS3 ANKMY1 COMMD7 RP11-196G11.1 DFFB MFSD8 POMK RP11-244H3.4
BLOC1S4 RP11-20I23.3 DCAKD MPV17 TMEM69 ZNF346 TMEM134 F8A3 IQSEC2 ZNF606 TAMM41 MRPL43 GARIN5A DCAF6 CAMTA1 EXOSC3 INTS4 ADGRF3 CHMP6 CDPF1 AUP1 PIK3R2 NPHP3-ACAD11 DDX20 CTC-487M23.8
AC104532.2 ATP5PF TMED5 RETREG3 NUDT16L2P C19orf53 RP5-874C20.8 GATB ASCC1 ATP6AP1 PEX16 PSMD10 CCL15-CCL14 SPRYD4 TCHP KXD1 RP11-371E8.4 AIFM2 TMLHE BFAR DNAJC15 C14orf119 LRRC24 COA4 ATP23
TTLL4 TMSB4XP4 RP11-80H5.5 ATF1 PMF1-BGLAP NDUFA3 NOL7 COG1 GTF3C5 ALG9 PIP4K2C WASH3P SH3BGRL3 AC011513.3 DMAC1 METAP1 RPH3AL TMEM217 DPY19L2P3 OGFOD1 RNF5 ZNF232 PLPBP PPP1R7 STAM2
UBE2L5 ZNF507 ABHD14B FARS2 RP4-613B23.5 NELFE ABHD13 HAUS7 SLC35E2A REEP4 TMEM187 OSGIN1 MCEE IAH1 TMEM230 ISCA1 CUX1 COPE MRFAP1L1 ETFRF1 ZNF706 LLPH GRHL2 ORC3 PDCL3
ZNF691 OST4 PLPP6 RSBN1L STPG1 AL358852.1 ZNHIT6 RAD51B ZSWIM1 NAA16 PRR15L RPS27L AC241585.1 BORCS8-MEF2B SPRTN METTL14 CINP FKBP2 C10orf95 CISD1 PTPDC1 MRPS11 SNAPC2 TTC33 EIF2B1
SOX30 MAT2B CDADC1 AK8 DNAJC17 SDAD1 FLAD1 OGDH CENPM PPDPF SLC38A6 RBX1 SQOR PSTK ABHD8 ZNRF2 C1orf52 RPP25L NDUFB6 STX5 CHCHD5 DAD1 ARL6IP6 RP11-404P21.8 NABP2
ELP4 ADRM1 RNPC3 MRPL34 TENT2 RNF146 NDUFA12 C20orf96 PBDC1 SDHAF4 BTD AC004980.7 B3GNT8 ZP3 PDSS2 SYNJ2BP-COX16 RAB7A SIDT1 GOLGA7 CCNT2 SIRT7 SUPT3H RP11-474G23.1 DYNLRB1 ATP5MJ
GAL3ST2 C9orf152 ZNF577 COX6C LINS1 ANAPC10 LAMTOR1 KGD4 RP11-1134I14.2 TOP3A MKRN2OS EFCAB11 BRME1 RBKS MIF4GD PKN2 UBE2E2 RANBP3 LONRF3 PRXL2B RP11-255H23.2 ZNF767P RP11-26J3.4 TAPBP JOSD2
MORN2 NUPR1 ATOH1 STX8 PPIL6 PIGF CDK2AP2 RP11-977G19.10 DDX49 TPP1 YIPF2 SUCLG1 CYP39A1 YIPF5 RIT1 NBR2 STOML1 SLC35A4 SGK3 POLE2 LXN ZCCHC10 MED22 SARNP SNURF
FOLR2 ZNF282 XRCC1 CH507-9B2.1 ZBTB45 DHRS4 FPGT CPSF4 C2orf76 SNX8 C19orf67 MIX23 MTRR TMEM98 ZNF71 TRMT2B SMIM19 CWC22 IFI35 GNG5 ABCC10 CARINH MMEL1 PIN4 SPIDR
